# glucose 6-phosphate metabolic process

Organism: Candida albicans SC5314
Source: Gene Ontology annotations
Aspect: biological process
Evidence codes: IBA biological aspect of ancestor; IMP mutant phenotype

The chemical reactions and pathways involving glucose 6-phosphate, a monophosphorylated derivative of glucose with the phosphate group attached to C-6.

Genes annotated directly (1):
- HXK2 (hexokinase 2): acts upstream of or within, IMP PMID:30858840 | involved in, IBA

Genes annotated directly: involved in, IBA (4):
- GLK4 (Glk4p)
- HXK1 (hexokinase 1)
- GLK1 (glucokinase)
- PGI1 (glucose-6-phosphate isomerase)

Further genes annotated to more specific terms (8):
CAALFM_C209970CA, CAALFM_C700150WA, GND1, RKI1, SOL3, TAL1, TKL1, ZWF1

Identifier: GO:0051156
Synonyms: glucose 6-phosphate metabolism
Parent terms: is a organophosphate metabolic process; is a carbohydrate derivative metabolic process
Child terms with annotated genes: pentose-phosphate shunt (8)
